Neurod1 (neurogenic differentiation 1) (part 1 of 2)
Mus musculus, TFLink, small- and large-scale evidence

Targets (6389):
1500011B03Rik 1700010I14Rik 1700056E22Rik 1700102P08Rik 1810062G17Rik 2210016L21Rik 2210418O10Rik 2310022A10Rik 2310033P09Rik 2310034G01Rik 2410002F23Rik 2610008E11Rik 2610021A01Rik 2610028H24Rik 2610318N02Rik 2810021J22Rik 3110001I22Rik 3110070M22Rik 4930404H24Rik 4930503L19Rik 4930519G04Rik 4930519P11Rik 4930555F03Rik 4930558K02Rik 4930579F01Rik
4931429L15Rik 4933424G06Rik 4933427D14Rik 4933430I17Rik 5530401A14Rik 6430550D23Rik 6820408C15Rik 9030612E09Rik 9130213A22Rik 9130230L23Rik 9330161L09Rik A330017A19Rik A730061H03Rik A930033H14Rik Aagab Aanat Aar2 Aars1 Aars2 Aarsd1 Aasdh Aasdhppt Aatk Abat Abca1
Abca14 Abca17 Abca3 Abca4 Abca5 Abca7 Abcb1b Abcb6 Abcb9 Abcc2 Abcc5 Abcc8 Abcd3 Abce1 Abcf3 Abcg1 Abhd11 Abhd13 Abhd14a Abhd14b Abhd17a Abhd18 Abhd2 Abhd3 Abhd4
Abi1 Abi2 Abl1 Ablim1 Ablim2 Abr Abt1 Abtb1 Acaa2 Acaca Acad11 Acad12 Acad9 Acadsb Acap2 Acat2 Acbd4 Acbd5 Acbd6 Acin1 Acly Acnat1 Aco1 Aco2 Acot13
Acot2 Acot5 Acot9 Acox1 Acp2 Acp4 Acsbg1 Acsf3 Acsl6 Acss2 Actb Actl6a Actl6b Actn3 Actr1b Actr3 Actrt3 Acy1 Adam10 Adam18 Adam23 Adam9 Adamts17 Adamts2 Adamts6
Adar Adat1 Adck2 Adck5 Adcy9 Add1 Adgb Adgra2 Adgra3 Adgre1 Adgrg1 Adgrg3 Adgrl1 Adh6b Adi1 Adipor1 Adnp Ado Adpgk Adprhl1 Adprm Adprs Adrb1 Adrm1 Adsl
Adss1 Adss2 Aebp2 Afdn Aff1 Aff2 Aff4 Afg2a Afmid Afp Agap1 Agap2 Agap3 Agbl3 Agbl5 Agfg1 Agfg2 Aggf1 Agk Ago1 Ago2 Agpat1 Agpat3 Agpat4 Agrp
Agtpbp1 Agtrap Ahctf1 Ahcyl1 Ahcyl2 Ahdc1 Ahi1 Ahsa2 AI987944 Aicda Aida Aif1l Aifm2 Aifm3 Aig1 Aimp1 Aimp2 Aip Airim Ajm1 Ak2 Ak6 Akap10 Akap13 Akap17b
Akap5 Akap8l Akirin1 Akr1a1 Akr1b1 Akr1c12 Akr1c13 Akr1cl Akr1e1 Akt2 Aktip Alad Alcam Aldh1l1 Aldh1l2 Aldh3a2 Aldh4a1 Aldh7a1 Aldoa Aldoc Alg1 Alg10 Alg11 Alg12 Alg13
Alg14 Alg2 Alg3 Alg9 Alkbh1 Alkbh2 Alkbh3 Alkbh4 Alkbh6 Alkbh7 Alkbh8 Als2 Ambra1 Amd1 Amer1 Amer2 Amn Amotl1 Ampd2 Amt Amz2 Anapc1 Anapc10 Anapc13 Anapc2
Anapc4 Anapc5 Anapc7 Angel1 Angel2 Angpt1 Angpt2 Angptl1 Ank2 Ank3 Ankef1 Ankfy1 Ankhd1 Ankib1 Ankle1 Ankle2 Ankra2 Ankrd10 Ankrd13a Ankrd16 Ankrd17 Ankrd2 Ankrd23 Ankrd24 Ankrd26
Ankrd27 Ankrd28 Ankrd37 Ankrd39 Ankrd40 Ankrd44 Ankrd46 Ankrd54 Ankrd55 Ankrd6 Ankrd60 Anks1 Anks3 Anks4b Ankzf1 Anln Ano7 Ano8 Anp32a Anp32e Antkmt Antxr2 Anxa4 Anxa5 Aoah
Aox4 Ap1ar Ap1b1 Ap1m1 Ap1s1 Ap2a1 Ap2m1 Ap3m2 Ap3s1 Ap3s2 Ap4b1 Ap4e1 Ap4m1 Ap5s1 Apba1 Apba3 Apbb1 Apbb2 Apbb3 Apc Apex1 Aph1b Api5 Aplf Apmap
Apob Apobec1 Apobec4 Apoh Apoo Appl2 Aptx Aqp3 Aqr Araf Arap1 Arb2a Arc Arcn1 Arel1 Arf3 Arf6 Arfgap1 Arfgap2 Arfgef2 Arfgef3 Arfip1 Arfip2 Arfrp1 Arg1
Arhgap1 Arhgap11a Arhgap22 Arhgap24 Arhgap26 Arhgap29 Arhgap8 Arhgdia Arhgef1 Arhgef10 Arhgef16 Arhgef19 Arhgef2 Arhgef28 Arhgef3 Arhgef37 Arhgef38 Arhgef39 Arhgef5 Arhgef7 Arhgef9 Arid1a Arid3a Arid3b Arid3c
Arid4a Arih2 Arl1 Arl14ep Arl15 Arl2 Arl3 Arl4a Arl5a Arl5b Arl6ip5 Arl6ip6 Arl8a Armc1 Armc2 Armc5 Armc6 Armc8 Armc9 Armcx2 Armcx5 Arnt Arpc1a Arpc3 Arpc4
Arpc5l Arpp19 Arpp21 Arrb2 Arrdc1 Arrdc4 Art3 Art5 Arv1 Arvcf Arx Asah1 Asap3 Asb15 Asb3 Asb4 Asb6 Asb7 Asf1a Asf1b Ash1l Ash2l Asic2 Asic5 Asl
Asnsd1 Asph Asphd1 Ass1 Asxl1 Asxl2 Atad1 Atad2 Atad2b Atad3a Atad5 Atf2 Atf3 Atf5 Atf6 Atf7 Atf7ip Atf7ip2 Atg101 Atg12 Atg13 Atg14 Atg16l2 Atg2b Atg3
Atg4d Atg5 Atg7 Atg9a Atl2 Atm Atn1 Atoh1 Atoh8 Atosa Atosb Atox1 Atp10b Atp10d Atp13a1 Atp1a1 Atp1b1 Atp2a3 Atp2b1 Atp2b2 Atp2b4 Atp2c1 Atp4a Atp5f1b Atp5f1c
Atp5f1d Atp5f1e Atp5mc2 Atp5mc3 Atp5mf Atp5mg Atp5mj Atp5mk Atp5pd Atp5pf Atp6ap2 Atp6v0a1 Atp6v0d1 Atp6v0e Atp6v1a Atp6v1c1 Atp6v1f Atp6v1g1 Atp6v1h Atp7b Atp8a1 Atp8b1 Atp8b2 Atp9a Atp9b
Atpaf1 Atpaf2 Atpsckmt Atraid Atrnl1 Atxn1 Atxn2 Atxn3 Atxn7l1 Atxn7l2 Atxn7l3 Aunip Aup1 Aurka Aurkaip1 Avpi1 Axdnd1 Azin1 B230307C23Rik B3galnt1 B3galt2 B3gat3 B3glct B3gnt3 B3gnt9
B4galt3 B4galt5 B4galt6 B9d1 Bacc1 Bace1 Bace2 Bach1 Bach2 Bad Bag1 Bag2 Bag3 Bag5 Bahcc1 Bahd1 Baiap2l1 Baiap3 Bak1 Bambi Banp Bap1 Basp1 Baz1b Baz2b
Bbc3 Bbs1 Bbs2 Bbs5 Bbs9 Bbx BC024978 BC025920 BC029722 BC034090 BC049762 Bcam Bcap29 Bcar3 Bcas1 Bcas2 Bcas3 Bcat2 Bccip Bckdha Bckdk Bcl10 Bcl2l1 Bcl2l11 Bcl2l12
Bcl2l13 Bcl7a Bcl7b Bcl7c Bcl9 Bco1 Bcor Bcorl1 Bcs1l Bdnf Becn1 Bend3 Bend5 Bet1 Bet1l Bfar Bhlha15 Bhlhb9 Bhlhe41 Bicd1 Bicdl1 Bin3 Birc5 Birc6 Bivm
Blcap Blm Blmh Bloc1s3 Bloc1s4 Bloc1s5 Bltp1 Bltp3a Blvra Blvrb Bmal1 Bmf Bmp8a Bmpr1b Bmpr2 Bms1 Bmyc Bnc2 Bnip1 Bnip3l Boc Bod1 Bod1l Bola3 Bora
Borcs5 Borcs6 Bpgm Bphl Bpifa3 Bpnt1 Bptf Brca1 Brca2 Brd1 Brd10 Brd2 Brd3 Brd4 Brd8 Brd9 Brdt Brf1 Brf2 Bri3bp Brip1 Brix1 Brme1 Brms1l Brpf1
Brsk2 Brwd1 Bscl2 Bsdc1 Bsn Btaf1 Btbd10 Btbd3 Btbd8 Btbd9 Btd Btf3l4 Btg1 Bud13 Bud31 Bzw1 C130073F10Rik C1d C1galt1 C1galt1c1 C1qbp C1qtnf4 C1qtnf6 C1rl C2cd3
C2cd4a C2cd4b C2cd5 C3 C8g Ca7 Ca9 Caap1 Cab39 Cab39l Cabcoco1 Cabin1 Cabp1 Cabyr Cachd1 Cacna1b Cacna1c Cacna1e Cacna1g Cacna2d1 Cacna2d2 Cacna2d4 Cacnb3 Cacng2 Cacng7
Cacul1 Cacybp Cad Cadm1 Cadm2 Cadps Cage1 Calm1 Calm2 Calm3 Calr3 Calr4 Calu Camk1g Camk2a Camk2d Camk2n1 Camkk2 Camkmt Camta1 Cand2 Canx Cap1 Capn1 Capn10
Capn15 Capn2 Capn5 Capns1 Capsl Capstert Capza2 Capza3 Card6 Carf Carinh Carmil2 Carmil3 Cars1 Cars2 Casc3 Caskin2 Casp3 Casr Castor2 Casz1 Cat Catip Catsper2 Catsper4
Cbarp Cbfa2t2 Cblc Cbln2 Cbr4 Cbs Cbx5 Cbx8 Cc2d1a Cc2d1b Ccar1 Ccdc107 Ccdc12 Ccdc126 Ccdc127 Ccdc134 Ccdc137 Ccdc146 Ccdc15 Ccdc158 Ccdc162 Ccdc163 Ccdc17 Ccdc174 Ccdc181
Ccdc185 Ccdc186 Ccdc191 Ccdc25 Ccdc34 Ccdc40 Ccdc43 Ccdc47 Ccdc57 Ccdc59 Ccdc60 Ccdc61 Ccdc68 Ccdc69 Ccdc77 Ccdc83 Ccdc85b Ccdc86 Ccdc87 Ccdc88a Ccdc9 Ccdc90b Ccdc92 Ccdc93 Ccdc97
Cchcr1 Ccin Cck Ccl25 Ccl28 Ccl4 Ccna2 Ccnb1 Ccnb2 Ccnc Ccnd3 Ccndbp1 Ccnf Ccng2 Ccnh Ccnk Ccnl1 Ccnl2 Ccno Ccnt1 Ccnt2 Ccny Ccp110 Ccpg1 Ccr9
Ccs Ccser2 Cct4 Cct5 Cct7 Cct8 Ccz1 Cd151 Cd164 Cd2 Cd276 Cd2ap Cd2bp2 Cd44 Cd53 Cd59b Cd63 Cd74 Cdadc1 Cdc123 Cdc16 Cdc20 Cdc20b Cdc23 Cdc25a
Cdc25b Cdc25c Cdc34 Cdc42 Cdc42bpa Cdc42bpb Cdc42ep1 Cdc42ep3 Cdc50a Cdc50b Cdc5l Cdc6 Cdc73 Cdca2 Cdca3 Cdca5 Cdca7 Cdca7l Cdca8 Cdh18 Cdh2 Cdh26 Cdh7 Cdhr1 Cdhr18
Cdhr3 Cdin1 Cdip1 Cdipt Cdiptos Cdk1 Cdk10 Cdk11b Cdk19 Cdk20 Cdk2ap1 Cdk4 Cdk5 Cdk5r1 Cdk5rap1 Cdk5rap2 Cdk5rap3 Cdk7 Cdk8 Cdk9 Cdkal1 Cdkl1 Cdkl5 Cdkn2a Cdkn2d
Cdkn3 Cdpf1 Cds1 Cds2 Cdyl Cebpa Celf1 Celf2 Celf3 Celf6 Celsr3 Cemip2 Cenpa Cenpb Cenpc1 Cenpe Cenpf Cenpk Cenpl Cenpn Cenpo Cenpp Cenpt Cenpu Cenpw
Cep104 Cep112 Cep120 Cep128 Cep131 Cep135 Cep152 Cep162 Cep170 Cep20 Cep295 Cep295nl Cep350 Cep41 Cep44 Cep57l1 Cep63 Cep68 Cep70 Cep72 Cep76 Cep83 Cep85 Cept1 Cer1
Cercam Cerkl Cers1 Cers2 Cers6 Ces2f Cfap126 Cfap144 Cfap157 Cfap20 Cfap210 Cfap298 Cfap300 Cfap44 Cfap52 Cfap54 Cfap61 Cfap73 Cfap97d1 Cfdp1 Cfl1 Cflar Cggbp1 Cgn Cgref1
Chac1 Chaf1a Champ1 Chchd1 Chchd3 Chchd5 Chchd6 Chchd7 Chd1l Chd2 Chd3 Chd4 Chd6 Chd7 Chd8 Chd9 Chek1 Chek2 Cherp Chfr Chga Chi3l1 Chic2 Chid1 Chka
Chkb Chmp2a Chmp3 Chmp4b Chmp5 Chmp7 Chn1 Chn2 Chordc1 Chp1 Chpf Chrac1 Chrd Chrdl2 Chrna7 Chrnb4 Chst10 Chst11 Chst12 Chsy1 Chtop Churc1 Ciao1 Ciao2b Ciao3
Ciart Cib3 Cibar2 Cic Cidea Cilk1 Cimip2a Cimip5 Cinp Cipc Cirbp Cirsr Cisd1 Cisd3 Ckap2 Ckap5 Ckmt2 Clasp1 Clasp2 Clasrp Clba1 Clcn3 Clcn6 Clcn7 Clec16a
Clec2d Clec4g Clic3 Clic4 Clip1 Clip3 Clk4 Cln6 Cln8 Clns1a Clp1 Clpb Clpp Clptm1l Clrn3 Clstn3 Clta Cltc Clu Clxn Cmah Cmc2 Cmip Cmpk1 Cmpk2
Cmss1 Cmtm3 Cmtm6 Cmtr1 Cmtr2 Cmya5 Cnep1r1 Cnih4 Cnksr1 Cnksr3 Cnn3 Cnnm3 Cnot1 Cnot11 Cnot3 Cnot6 Cnot7 Cnot8 Cnppd1 Cnpy2 Cnpy3 Cnpy4 Cntn4 Cntnap1 Cntnap2
Cntnap5a Coa5 Coa8 Cog1 Cog2 Cog3 Cog5 Cog7 Cog8 Coil Col20a1 Col6a4 Col6a5 Col6a6 Col8a1 Col9a2 Colgalt1 Commd1 Commd10 Commd4 Commd5 Commd7 Commd8 Commd9 Comt
Comtd1 Copa Copg1 Cops3 Cops5 Cops6 Cops7b Cops8 Copz1 Coq10b Coq2 Coq4 Coq5 Coq6 Coq8a Coq8b Coq9 Coro1c Coro2a Coro2b Cotl1 Cox14 Cox16 Cox19 Cox5a
Cox7a1 Cox7a2 Cox7c Cox8a Coxfa4 Coxfa4l3 Cpa1 Cpa2 Cpap Cpe Cpeb1 Cpeb2 Cpeb3 Cped1 Cpn1 Cpne4 Cpsf1 Cpsf2 Cpsf4 Cpsf6 Crat Crbn Crcp Creb3 Creb3l1
Creb3l3 Crebrf Creg1 Creld2 Crem Crip3 Cript Crk Crlf2 Crls1 Crmp1 Crnkl1 Crocc Crp Cry1 Cryba1 Crybb3 Crybg2 Cryz Cryzl1 Cryzl2 Cs Csde1 Cse1l Csf1
Csnk1d Csnk1g1 Csnk1g2 Csnk2a1 Csnk2a2 Cspp1 Csrp1 Csta2 Cstad Cstb Cstdc2 Cstf1 Cstf3 Ctc1 Ctdp1 Ctdsp1 Ctdspl Ctdspl2 Ctnna2 Ctnna3 Ctnnb1 Ctnnbip1 Ctnnbl1 Ctnnd1 Ctnnd2
Ctps1 Ctps2 Ctsd Ctu1 Ctu2 Cuedc1 Cuedc2 Cul2 Cul4a Cul5 Cul7 Cul9 Cuta Cux1 Cwc15 Cwc22 Cwc25 Cwc27 Cwf19l1 Cwf19l2 Cxcl9 Cxxc1 Cxxc4 Cxxc5 Cyb5b
Cyb5d1 Cyb5d2 Cyb5r1 Cyb5rl Cycs Cyfip2 Cyld Cyp17a1 Cyp1a2 Cyp20a1 Cyp27a1 Cyp2c70 Cyp2u1 Cyp39a1 Cyp4v3 Cyp51 Cyrib Cystm1 Cyth1 Cyth2 D130043K22Rik D2hgdh D330020A13Rik D5Ertd579e D630036H23Rik
D8Ertd738e D930020B18Rik Dach1 Dact1 Dact3 Dad1 Dalrd3 Dap Dap3 Dapk1 Dapk3 Dars2 Dbi Dbil5 Dbndd2 Dbnl Dbp Dcaf10 Dcaf11 Dcaf13 Dcaf15 Dcaf6 Dcaf8 Dcakd Dcbld2
Dcc Dcdc2b Dck Dclre1b Dclre1c Dcp1a Dcp1b Dcph1 Dctn1 Dctn2 Dctn3 Dctn5 Dctpp1 Dcun1d1 Dcun1d3 Dcun1d4 Dda1 Ddah1 Ddb1 Ddc Ddhd1 Ddhd2 Ddi2 Ddias Ddit4
Ddr1 Ddrgk1 Ddt Ddx1 Ddx10 Ddx18 Ddx19a Ddx19b Ddx21 Ddx24 Ddx27 Ddx39b Ddx3x Ddx42 Ddx46 Ddx47 Ddx54 Ddx55 Ddx56 Ddx59 Deaf1 Decr2 Dedd2 Defb1 Defb42
Defb45 Dennd10 Dennd11 Dennd1a Dennd2a Dennd2b Dennd3 Dennd4b Dennd6b Denr Depdc1a Depdc1b Depdc5 Depdc7 Depp1 Deptor Derl1 Derl3 Desi1 Det1 Dexi Dffa Dffb Dgat1 Dgcr8
Dgki Dgkq Dgkz Dguok Dhcr7 Dhodh Dhrs13 Dhrs7b Dhx15 Dhx16 Dhx30 Dhx33 Dhx34 Dhx36 Dhx37 Dhx38 Dhx40 Dhx8 Diaph3 Dido1 Dimt1 Dio1 Dip2b Dipk1a Dis3l2
Disp1 Disp2 Disp3 Dixdc1 Dld Dlg1 Dlg2 Dlg3 Dlg4 Dlg5 Dlgap4 Dlk1 Dll1 Dll3 Dlst Dlx2 Dmac2 Dmap1 Dmpk Dmtf1 Dmwd Dmxl1 Dnaaf10 Dnaaf19 Dnaaf4
Dnaaf5 Dnaaf6 Dnai1 Dnai2 Dnai4 Dnai7 Dnaja1 Dnaja2 Dnaja3 Dnajb1 Dnajb11 Dnajb14 Dnajb2 Dnajb3 Dnajb5 Dnajb6 Dnajb9 Dnajc1 Dnajc10 Dnajc11 Dnajc12 Dnajc13 Dnajc14 Dnajc15 Dnajc16
Dnajc17 Dnajc2 Dnajc5 Dnajc6 Dnajc7 Dnajc8 Dnajc9 Dnal4 Dnali1 Dnhd1 Dnm3 Dnmt3a Dnmt3b Dnpep Dnttip1 Dock10 Dock11 Dock3 Dock5 Dock7 Dock9 Dok7 Dolk Dolpp1 Donson
Dop1a Dop1b Dot1l Dpf3 Dph1 Dph3 Dph5 Dph7 Dpm1 Dpp10 Dpp4 Dpp6 Dpp7 Dpp8 Dpp9 Dpy30 Drap1 Drc10 Drc3 Drc8 Drg2 Drosha Drp2 Dsg2 Dsn1
Dst Dstyk Dtd1 Dtnb Dtwd1 Dtx2 Dtx4 Dtymk Dus1l Dus2 Dus4l Dusp1 Dusp12 Dusp16 Dusp19 Dusp2 Dusp21 Dusp28 Dusp3 Dusp4 Dusp5 Dusp6 Dusp7 Dux Dvl3
Dydc1 Dync1h1 Dync1i2 Dync1li1 Dync1li2 Dync2h1 Dynll2 Dynlt1 Dynlt2b Dyrk1b Dyrk2 Dzank1 Dzip1 E130116L18Rik E2f1 E2f2 E2f4 E2f7 E4f1 Eaf2 Eapp Ear14 Ears2 Ebag9 Ebf2
Ebp Ecd Ece1 Ece2 Eci1 Eci2 Eci3 Ecpas Ect2 Edc4 Edem2 Edf1 Edn3 Eea1 Eed Eef1akmt2 Eef1akmt3 Eef1akmt4 Eef1b2 Eef1d Eef2 Eef2k Eef2kmt Efcab11 Efcab14
Efcab7 Efcc1 Efhc1 Efna1 Efna5 Efnb2 Efr3a Eftud2 Egf Egr1 Egr2 Ehbp1 Ehhadh Eid1 Eid2 Eid2b Eif1 Eif1b Eif2a Eif2ak3 Eif2ak4 Eif2b1 Eif2b4 Eif2b5 Eif2d
Eif2s3x Eif2s3y Eif3a Eif3b Eif3e Eif3f Eif3g Eif3h Eif3k Eif4a1 Eif4a3 Eif4b Eif4e Eif4e2 Eif4e3 Eif4ebp1 Eif4ebp2 Eif4enif1 Eif4g1 Eif4g2 Eif4h Eif5 Eif5a2 Eif5b Eif6
Eipr1 Elac1 Elac2 Elapor1 Elavl1 Elavl2 Elavl4 Elf1 Elf2 Ell Ell3 Elmo1 Elmo2 Elmod2 Elmod3 Eloa Elob Eloc Elovl5 Elovl6 Elovl7 Elp2 Elp3 Elp4 Elp6
Emb Emc1 Emc10 Emc2 Emc3 Emc7 Emc9 Eme1 Eme2 Emg1 Eml2 Eml6 Emsy Emx2 Enah Enc1 Endod1 Endov Enho Eno2 Enpp5 Entpd1 Entrep2 Entrep3 Eogt
Ep300 Ep400 Epb41 Epb41l3 Epb41l4b Epb41l5 Epg5 Epha3 Epha6 Epha7 Ephb2 Epn1 Eprs1 Eps15 Eps8 Eps8l1 Eps8l2 Eral1 Erc1 Ercc1 Ercc2 Ercc4 Ercc6 Ercc6l Ercc8
Erfe Ergic1 Eri2 Eri3 Erich1 Erlec1 Erln Ermap Ermp1 Ern1 Erp44 Errfi1 Esco1 Esco2 Esm1 Espl1 Espnl Esrp1 Esrra Esrrg Esyt1 Etaa1 Etf1 Etfb Etfdh
Etfrf1 Etl4 Etv1 Etv5 Eva1b Evi5l Ewsr1 Exd1 Exd2 Exo1 Exo5 Exoc1 Exoc2 Exoc3 Exoc4 Exoc6 Exoc7 Exoc8 Exosc1 Exosc3 Exosc4 Exosc5 Exosc9 Exph5 Ext1
Ext2 Extl2 Eya1 Ezh1 Ezh2 F11r F2 F2rl1 F8 Faah Faap100 Faap20 Fabp5 Fadd Fads6 Faf2 Fahd1 Fahd2a Fam110a Fam110b Fam110d Fam111a Fam117a Fam117b Fam120b
Fam131a Fam133b Fam135b Fam149b Fam161b Fam162a Fam162b Fam167a Fam168b Fam171a1 Fam171b Fam185a Fam186a Fam187b Fam20b Fam20c Fam216b Fam219a Fam219b Fam220a Fam221a Fam222b Fam227b Fam228b Fam229b
Fam234a Fam32a Fam3c Fam50a Fam53b Fam53c Fam72a Fam76b Fam78a Fam8a1 Fam90a1b Fam91a1 Fam98a Fan1 Fanca Fancb Fancc Fancd2 Fanci Farsb Fasl Fasn Fastk Fastkd1 Fastkd2
Fbf1 Fbh1 Fbl Fbln1 Fbrsl1 Fbxl12 Fbxl14 Fbxl16 Fbxl18 Fbxl19 Fbxl20 Fbxl3 Fbxl7 Fbxl9 Fbxo11 Fbxo16 Fbxo21 Fbxo22 Fbxo24 Fbxo25 Fbxo28 Fbxo31 Fbxo33 Fbxo36 Fbxo38
Fbxo42 Fbxo45 Fbxo46 Fbxo48 Fbxo5 Fbxo8 Fbxw11 Fbxw13 Fbxw2 Fbxw5 Fbxw7 Fbxw8 Fbxw9 Fcf1 Fchsd2 Fcor Fcrl1 Fcrla Fdft1 Fdx2 Fdxr Fem1c Fer1l4 Fer1l6 Ffar1
Ffar2 Fgd4 Fgd6 Fgf1 Fgf14 Fgf20 Fgf21 Fgf5 Fgf9 Fh1 Fhad1 Fhdc1 Fhip1b Fhip2a Fhit Fhl1 Fhl5 Ficd Fimp1 Fitm2 Fkbp10 Fkbp14 Fkbp3 Fkbp8 Fkbpl
Flad1 Flcn Flot1 Flywch1 Flywch2 Fmc1 Fmn1 Fmn2 Fmo4 Fmr1 Fn3k Fndc1 Fndc10 Fndc3a Fndc3b Fndc8 Fntb Focad Folr2 Fos Fosb Fosl1 Foxf2 Foxj2 Foxj3
Foxk1 Foxn2 Foxn3 Foxo1 Foxp1 Foxp2 Foxp4 Foxred2 Fpgs Fpgt Fras1 Frat1 Frat2 Frg1 Frg2f1 Frmd4a Frmd4b Frmd6 Fry Fryl Fstl5 Ftl1 Fubp3 Fuca1 Fuca2
Fundc2 Fuom Furin Fus Fut1 Fut10 Fut8 Fuz Fxr2 Fxyd6 Fyb1 Fyn Fyttd1 Fzd1 Fzd4 Fzd5 Fzd8 Fzr1 G2e3 G3bp1 G6pc2 G6pc3 Gaa Gab2 Gabarap
Gabarapl1 Gabarapl2 Gabpa Gabpb1 Gabpb2 Gabra4 Gabrb1 Gadd45a Gadd45g Gak Gal3st1 Gale Galk2 Galns Galnt1 Galnt10 Galnt11 Galnt2 Galnt9 Galr1 Gan Ganab Gap43 Gapdh Gar1
Garin5a Gars1 Gas2 Gas2l1 Gas7 Gast Gatad2a Gatad2b Gatb Gatc Gatd1 Gatd3a Gbe1 Gbf1 Gbp4 Gbp6 Gbx1 Gca Gcc1 Gcc2 Gcdh Gcg Gck Gclc Gclm
Gcn1 Gcnt2 Gcsh Gdap2 Gdf1 Gdf11 Gdf3 Gdi1 Gem Gemin4 Gemin7 Get4 Gfm1 Gfod1 Gfpt1 Gfral Gfus Gga2 Gga3 Ggact Ggct Ggn Ggnbp1 Ggnbp2 Ggt1
Ggt7 Ghitm Ghr Gid4 Gid8 Gigyf2 Gimap8 Ginm1 Gins1 Gins3 Gipc1 Gipr Git1 Gjc1 Gk5 Gla Glb1l Glcci1 Gle1 Glis2 Glis3 Glmp Glo1 Glod4 Glrx2
Glrx3 Glrx5 Gls2 Glt28d2 Gltp Glyatl3 Gm10181 Gm10384 Gm10549 Gm10644 Gm10715 Gm10717 Gm10719 Gm10720 Gm10722 Gm10762 Gm10840 Gm10912 Gm11168 Gm11175 Gm1123 Gm12258 Gm14322 Gm14325 Gm14326
Gm14401 Gm14403 Gm14410 Gm14418 Gm15446 Gm16253 Gm17545 Gm17606 Gm19345 Gm20390 Gm20422 Gm20431 Gm20458 Gm20695 Gm20696 Gm21738 Gm21974 Gm21985 Gm266 Gm26620 Gm26920 Gm26938 Gm27029 Gm28043 Gm28047
Gm2a Gm3336 Gm3468 Gm37240 Gm42688 Gm42791 Gm42878 Gm43302 Gm43552 Gm44503 Gm4791 Gm49486 Gm5113 Gm5148 Gm5269 Gm5444 Gm5447 Gm5617 Gm5941 Gm6034 Gm6133 Gm6658 Gm6899 Gm7008 Gm8206
Gm9944 Gm9945 Gm9949 Gm9958 Gm9996 Gmcl1 Gmeb1 Gmeb2 Gmfb Gmfg Gmppa Gmpr Gmpr2 Gnai2 Gnai3 Gnao1 Gnas Gnaz Gnb1 Gnb1l Gne Gng4 Gnl2 Gnpda1 Gnpnat1
Gns Golga1 Golga3 Golga4 Golga5 Golga7 Golgb1 Golm2 Golph3l Golt1a Golt1b Gorab Gorasp2 Gosr1 Gosr2 Got1 Got2 Gpa33 Gpaa1 Gpalpp1 Gpam Gpatch1 Gpatch4 Gpbar1 Gpbp1
Gpbp1l1 Gpcpd1 Gpd1l Gpd2 Gphn Gpld1 Gpr108 Gpr119 Gpr137 Gpr137c Gpr141b Gpr155 Gpr160 Gpr176 Gpr179 Gpr62 Gpr63 Gprasp1 Gprasp3 Gps1 Gpsm1 Gpsm2 Gpt2 Gpx2 Gpx3
Gramd1a Gramd1b Gramd1c Grb10 Grb14 Grb2 Grb7 Grem1 Grep1 Grhl3 Gria2 Grid2ip Grk2 Grk4 Grk5 Grk6 Grm2 Grm3 Grn Grpel1 Grtp1 Gsdmd Gse1 Gsk3a Gsk3b
Gskip Gsn Gspt1 Gspt2 Gss Gstcd Gstk1 Gstm1 Gstm6 Gstp1 Gstt2 Gstz1 Gtf2a1 Gtf2a1l Gtf2a2 Gtf2b Gtf2e2 Gtf2f1 Gtf2f2 Gtf2h2 Gtf2h3 Gtf2h4 Gtf2h5 Gtf2i Gtf2ird2
Gtf3c1 Gtf3c3 Gtf3c5 Gtpbp1 Gtpbp10 Gtpbp2 Gtpbp4 Gtse1 Gucd1 Gucy1b2 Guf1 Guk1 Gyg1 Gys1 Gzf1 Gzmk Gzmm H1f0 H1f3 H1f4 H2-K1 H2-T22 H2ac10 H2ac11 H2ac12
H2ac13 H2ac15 H2ac18 H2ac22 H2ac23 H2ac25 H2ac4 H2ac6 H2ac7 H2ac8 H2aj H2ax H2az2 H2bc12 H2bc22 H2bc4 H2bc7 H2bc9 H3-3a H3c1 H3c2 H4c1 H60b Habp4 Hace1
Hacl1 Hadha Hadhb Hagh Hapln1 Hapln4 Harbi1 Hars1 Hars2 Haspin Hat1 Haus5 Haus7 Hbegf Hbp1 Hcar1 Hcfc2 Hcn3 Hdac10 Hdac5 Hdac9 Hdgf Hdgfl2 Hdhd2 Hdhd3
Hdlbp Heatr1 Heatr3 Heca Hectd2 Hectd3 Hectd4 Hells Helq Hemk1 Hepacam2 Herc3 Herc4 Herpud1 Herpud2 Hes1 Hes6 Hes7 Hexa Hexim1 Hexim2 Hfe Hgh1 Hibadh Hibch
Hid1 Hif1a Hif1an Hikeshi Hilpda Hint2 Hint3 Hip1 Hip1r Hipk1 Hipk3 Hirip3 Hist1h2ap Hivep2 Hivep3 Hjurp Hltf Hmbox1 Hmg20b Hmgb1 Hmgb2 Hmgcll1 Hmgcr Hmgcs1 Hmgn2
Hmgn3 Hmgxb3 Hmox1 Hnf1a Hnf1b Hnf4a Hnrnpa2b1 Hnrnpab Hnrnpc Hnrnpf Hnrnph1 Hnrnph2 Hnrnpk Hnrnpl Hnrnpll Hnrnpu Homer1 Homez Hook1 Hook3 Hormad2 Hoxa7 Hoxb6 Hp1bp3 Hpcal1
Hpf1 Hps1 Hps3 Hps4 Hras Hrob Hs1bp3 Hs2st1 Hs3st3b1 Hs6st1 Hs6st3 Hscb Hsd11b1 Hsd17b12 Hsd17b7 Hsdl2 Hsf2 Hsp90aa1 Hsp90ab1 Hsp90b1 Hspa12a Hspa2 Hspa4 Hspa5 Hspa8
Hspa9 Hspb6 Hspbap1 Hspbp1 Hsph1 Htr2b Htra2 Hus1 Huwe1 Hyal2 Hyal3 Hyal4 Hycc1 Hydin Hyi Hyou1 Hypk Iapp Iars1 Iars2 Ibtk Ica1 Ice1 Id1 Id3
Id4 Ide Idh1 Idh3b Idh3g Idi1 Idnk Ier2 Ier3ip1 Ier5 Iffo1 Ifi27 Ifi27l2b Ifi30 Ifngr2 Ifrd2 Ift172 Ift20 Ift22 Ift27 Ift38 Ift43 Ift46 Ift52 Ift56
Ift80 Ift81 Igfals Ighmbp2 Ighv1-67 Ighv8-12 Igsf11 Igsf9 Igsf9b Ik Ikbkb Ikzf2 Ikzf4 Ikzf5 Il11ra1 Il12rb2 Il15ra Il1b Il1r1 Il25 Il4i1 Il4ra Ilf2 Ilf3 Ilk
Ilkap Immp1l Impa2 Impdh1 Inafm2 Inava Incenp Ing1 Ing2 Ing4 Ing5 Inip Inka2 Ino80 Ino80b Ino80d Ino80e Inpp4a Inpp4b Inpp5a Inpp5f Inpp5k Inppl1 Ins1 Ins2
Insig1 Insig2 Insm2 Insr Insrr Ints10 Ints12 Ints14 Ints3 Ints4 Ints5 Ints6 Ints9 Invs Ip6k1 Ipmk Ipo11 Ipo13 Ipo7 Ipo9 Ipp Iqce Iqcg Iqch Iqck
Iqgap3 Iqsec1 Irf1 Irf3 Irf5 Irf6 Irf7 Irx4 Isca1 Iscu Isg20l2 Isl1 Isoc2a Isoc2b Ist1 Isx Isy1 Itfg1 Itfg2 Itga3 Itga6 Itgam Itgb1 Itgb3bp Itgb4
Itgb5 Itgbl1 Itpkb Itpkc Itpr1 Itprid2 Itsn1 Ivd Ivns1abp Iws1 Iyd Izumo4 Jade1 Jade3 Jak2 Jak3 Jakmip1 Jarid2 Jchain Jhy Jmjd4 Jmjd6 Jmjd8 Jmy Josd1
Jpt1 Jtb Jun Junb Kalrn Kank2 Kank3 Kansl1 Kansl2 Kansl3 Kars1 Kat14 Kat2b Kat5 Kat6a Kat6b Kat8 Katna1 Katnal2 Katnip Kbtbd12 Kbtbd3 Kbtbd4 Kbtbd6 Kcnab3
Kcnb1 Kcnb2 Kcnc2 Kcnh1 Kcnh2 Kcnh6 Kcnip3 Kcnip4 Kcnj13 Kcnj4 Kcnk1 Kcnk13 Kcnk16 Kcnk2 Kcnma1 Kcnn2 Kcnn3 Kcnu1 Kctd1 Kctd12 Kctd17 Kctd2 Kctd21 Kctd3 Kctd6
Kctd7 Kctd8 Kdelr2 Kdg4 Kdm1a Kdm1b Kdm2b Kdm3a Kdm4a Kdm4c Kdm4d Kdm5a Kdm5b Kdm6a Kdm8 Kdsr Khdc4 Khsrp Kiaa0100 Kiaa0895 Kiaa1522 Kif11 Kif12 Kif15 Kif16b
Kif18a Kif18b Kif19a Kif1a Kif1b Kif20b Kif22 Kif23 Kif2a Kif2c Kif3a Kif3b Kif5b Kif6 Kif9 Kifap3 Kifbp Kifc1 Kifc3 Kifc5b Kin Kirrel2 Kiss1 Kit Kiz
Klc1 Klc3 Klf11 Klf13 Klf16 Klf3 Klf4 Klf5 Klf8 Klf9 Klhdc10 Klhdc4 Klhdc8b Klhl1 Klhl12 Klhl13 Klhl15 Klhl18 Klhl20 Klhl22 Klhl24 Klhl3 Klhl32 Klhl35 Klhl36
Klk1 Kmt2a Kmt2b Kmt2d Kmt2e Kmt5a Kmt5b Kmt5c Knl1 Kntc1 Kpna3 Kpna6 Kpna7 Kptn Kras Kremen2 Krit1 Krr1 Krt7 Krt8 Krtap19-3 Krtap9-1 Krtcap2 Ksr1 Ksr2
Ktn1 Kxd1 Ky Kyat1 Lactb2 Lactbl1 Lama2 Lama4 Lamc1 Lamc2 Lamp1 Lamtor2 Lamtor4 Lamtor5 Lancl1 Lap3 Laptm4a Laptm4b Large2 Larp1 Larp1b Larp4 Larp4b Larp7 Lars2
Las1l Lasp1 Layn Lbh Lbr Lca5 Lcmt2 Lcorl Lcp1 Ldaf1 Ldah Ldb1 Ldlrap1 Lemd2 Lemd3 Leng8 Leng9 Leo1 Letm2 Letmd1 Lfng Lgals3 Lgals3bp Lgals4 Lgals8
Lgi1 Lgmn Lgsn Lhfpl2 Lhx2 Lhx9 Lias Lifr Lig4 Lilra5 Lima1 Limd2 Limk1 Limk2 Lims1 Lin37 Lin7b Lingo1 Lins1 Lipt1 Lipt2 Litaf Lix1l Llgl2 Llph
Lman1 Lmbr1 Lmbr1l Lmbrd1 Lmbrd2 Lmcd1 Lmln Lmna Lmo1 Lmo2 Lmo3 Lmo4 Lmo7 Lmtk2 Lmtk3 Lnx2 Lonp1 Lonp2 Lpar1 Lpcat4 Lpin1 Lpl Lrba Lrch1 Lrch4
Lrif1 Lrig1 Lrig2 Lrp1 Lrp11 Lrp12 Lrp1b Lrp2bp Lrp8 Lrr1 Lrrc1 Lrrc14 Lrrc24 Lrrc27 Lrrc28 Lrrc36 Lrrc41 Lrrc42 Lrrc43 Lrrc47 Lrrc49 Lrrc56 Lrrc59 Lrrc61 Lrrc63
Lrrc73 Lrrc75a Lrrc8b Lrrfip1 Lrrfip2 Lrriq3 Lrrtm2 Lrwd1 Lsg1 Lsm1 Lsm10 Lsm11 Lsm14b Lsm5 Lsm6 Lsmem1 Lsr Lss Ltn1 LTO1 Ltv1 Luc7l Luc7l2 Luc7l3 Lurap1l
Ly6e Lyar Lyg2 Lypla2 Lyplal1 Lyrm1 Lyrm4 Lyrm7 Lyrm9 Lysmd1 Lysmd3 Lysmd4 Lzic M6pr Macf1 Maco1 Macroh2a1 Madd Maea Maf1 Mafa Mafb Mafg Mageb3 Maged1
Mageh1 Magi1 Magi2 Magi3 Magoh Magohb Maip1 Maml1 Maml3 Mamld1 Man1b1 Man1c1 Man2b2 Manba Maneal Manf Map1lc3a Map1lc3b Map2 Map2k1 Map2k2 Map2k4 Map2k5 Map2k6 Map2k7
Map3k1 Map3k11 Map3k12 Map3k20 Map3k3 Map3k5 Map3k6 Map3k7 Map3k8 Map4 Map4k3 Map6 Map7d1 Map9 Mapda Mapk1 Mapk10 Mapk15 Mapk1ip1l Mapk3 Mapk7 Mapk9 Mapkap1 Mapkapk2 Mapkapk5
Mapkbp1 Mapre1 Mapre2 Marchf10 Marchf4 Marchf5 Marchf7 Marchf8 Marchf9 Mark2 Mark3 Mars1 Mars2 Marveld2 Marveld3 Maskbp3 Mast1 Mast2 Mast3 Mast4 Mastl Mat1a Matcap1 Matk Matr3
Mavs Mbd2 Mbd5 Mbd6 Mbip Mblac2 Mbnl1 Mboat2 Mbtd1 Mcat Mcc Mccc1 Mccc2 Mcee Mcf2l Mcfd2 Mcl1 Mcm2 Mcm3 Mcm3ap Mcm6 Mcm7 Mcm8 Mcoln1 Mcph1
Mcrip1 Mcrip2 Mcrs1 Mcts1 Mcts2 Mcu Mcub Mdga1 Mdh1 Mdh1b Mdh2 Mdm4 Mdn1 Mdp1 Me3 Meak7 Mecr Med10 Med13 Med17 Med18 Med19 Med27 Med28 Med29
Med31 Med6 Med9 Megf11 Megf8 Megf9 Mei1 Meig1 Meis1 Meis2 Mesd Mesp2 Metap2 Mettl1 Mettl13 Mettl14 Mettl15 Mettl16 Mettl17 Mettl18 Mettl22 Mettl23 Mettl24 Mettl25 Mettl25b
Mettl3 Mettl5 Mettl9 Mex3b Mex3c Mfap1a Mfap1b Mfap3l Mfap4 Mff Mfsd1 Mfsd11 Mfsd2a Mfsd6l Mfsd8 Mga Mgat1 Mgat4b Mgat5b Mgme1 Mgrn1 Mia2 Mia3 Mib2 Mical2
Micos13 Micu2 Mid1 Mid1ip1 Mideas Midn Mief1 Mien1 Mier1 Mif Miga2 Milr1 Mindy1 Mindy4b-ps Misfa Mitd1 Mitf Mki67 Mkks Mknk1 Mknk2 Mkrn2 Mkx Mlec Mlh1
Mlh3 Mllt1 Mllt10 Mllt3 Mlxipl Mlycd Mmaa Mmachc Mmadhc Mmd2 Mmgt1 Mmgt2 Mmrn1 Mmut Mnat1 Mnd1 Mns1 Mnt Mnx1 Mob1a Mob2 Mob3a Mob3c Mob4 Mocs3
Mon1b Mon2 Morc2a Morc3 Morc4 Morf4l1 Morf4l2 Morn1 Morn2 Morn4 Morn5 Mospd2 Mospd3 Mpc2 Mpdu1 Mpdz Mphosph10 Mphosph8 Mpi Mplkip Mpnd Mpp1 Mpp3 Mpped2 Mpst
